Organism: Homo sapiens
Source: Enrichr library Rummagene transcription factors
Set type: gene sets mined from supplementary tables of open-access papers
Resource: https://rummagene.com/

Genes (22):
- MAFK (MAF bZIP transcription factor K)
- MIXL1 (Mix paired-like homeobox)
- MNT (MAX network transcriptional repressor)
- MITF (melanocyte inducing transcription factor)
- MAFG (MAF bZIP transcription factor G)
- MXI1 (MAX interactor 1, dimerization protein)
- MSX2 (msh homeobox 2)
- MAFF (MAF bZIP transcription factor F)
- MNX1 (motor neuron and pancreas homeobox 1)
- MAZ (MYC associated zinc finger protein)
- KLF9 (KLF transcription factor 9)
- MEIS2 (Meis homeobox 2)
- MAX (MYC associated transcriptional regulator X)
- LEF1 (lymphoid enhancer binding factor 1)
- MEF2D (myocyte enhancer factor 2D)
- KLF6 (KLF transcription factor 6)
- MTF1 (metal regulatory transcription factor 1)
- MEF2A (myocyte enhancer factor 2A)
- MGA (MAX dimerization protein MGA)
- LBX2 (ladybird homeobox 2)
- MEIS1 (Meis homeobox 1)
- MLX (MAX dimerization protein MLX)

Set: PMC10327179-media-1.pdf-0-KLF4 KLF4
Study: PMC10327179
